Vesicular acetylcholine transporter (SLC18A3)
Therapeutic Target Database, discontinued target

Gene: SLC18A3
Synonyms: VAChT; Solute carrier family 18 member 3
Function: Involved in acetylcholine transport into synaptic vesicles.

Drugs by highest clinical status
Discontinued in Phase 2: T-588 (modulator)
Investigative: [3H]vesamicol (modulator); [123I]iodobenzovesamicol (modulator); vesamicol (inhibitor); aminobenzovesamicol (inhibitor)
